# synapse assembly involved in innervation

Organism: Caenorhabditis elegans
Source: Gene Ontology annotations
Aspect: biological process
Evidence codes: IBA biological aspect of ancestor

The assembly of a synapse within a target tissue in which a nerve is invading.

Genes annotated directly (1):
- fsn-1 (F-box/SPRY domain-containing protein 1): involved in, IBA

Identifier: GO:0060386
Synonyms: synapse biogenesis involved in innervation; synaptogenesis involved in innervation
Parent terms: is a synapse assembly; part of innervation
